Virus-Host PPI P-HIPSTer 2020
Organism: Homo sapiens
Source: Enrichr
Each entry lists human proteins that interact, or are predicted to interact, with a virus or viral protein.

## European bat 1 lyssavirus matrix protein (gene: M)
Genes: SRC, STAT1, BAG3, STAT3, ATM, GRB2

## European bat 1 lyssavirus phosphoprotein (gene: P)
Genes: SRC, STAT1, STAT3, BRCA1, GRB2

## European bat 2 lyssavirus matrix protein (gene: M)
Genes: SRC, STAT1, BAG3, ATM, GRB2

## European bat 2 lyssavirus phosphoprotein (gene: P)
Genes: SRC, GSK3B, DYNLL1, STAT1, STAT3, GRB2, DYNLL2, DNAL4

## Gemycircularvirus SL1 capsid
Genes: YWHAG, YWHAE, YWHAB, YWHAQ, SFN, YWHAZ, YWHAH

## Great Island virus RNA-dependent RNA polymerase
Genes: YWHAG, YWHAE, YWHAB, YWHAQ, SFN, YWHAZ, YWHAH

## Great Island virus VP2
Genes: YWHAG, YWHAE, YWHAB, YWHAQ, SFN, YWHAZ, YWHAH

## Great Island virus VP6(Hel)
Genes: YWHAG, YWHAE, YWHAB, YWHAQ, SFN, YWHAZ, YWHAH

## Guanarito mammarenavirus glycoprotein precursor
Genes: PCNA, RB1, RBL1, RBL2, STAT1

## Gyrovirus Tu789 VP1
Genes: YWHAG, YWHAE, YWHAB, YWHAQ, SFN, YWHAZ, YWHAH

## HBV genotype B Large S protein (gene: Large S)
Genes: YWHAG, YWHAE, YWHAB, YWHAQ, SFN, YWHAZ, YWHAH

## HBV genotype C envelope protein (gene: preS1/preS2/S)
Genes: YWHAG, YWHAE, YWHAB, YWHAQ, SFN, YWHAZ, YWHAH

## HBV genotype C X protein (gene: X)
Genes: YWHAG, YWHAE, YWHAB, YWHAQ, SFN, YWHAZ, YWHAH

## HBV genotype C large S protein (gene: Large S)
Genes: YWHAG, YWHAE, YWHAB, YWHAQ, SFN, YWHAZ, YWHAH

## HBV genotype C env protein (gene: preS1/preS2/S)
Genes: YWHAG, YWHAE, YWHAB, YWHAQ, SFN, YWHAZ, YWHAH

## HBV genotype D envelope protein (gene: preS1/preS2/S)
Genes: YWHAG, YWHAE, YWHAB, YWHAQ, SFN, YWHAZ, YWHAH

## HBV recombinant B/C envelope protein (gene: preS1/preS2/S)
Genes: YWHAG, YWHAE, YWHAB, YWHAQ, SFN, YWHAZ, YWHAH

## HBV recombinant B/C X protein (gene: X)
Genes: YWHAG, YWHAE, YWHAB, YWHAQ, SFN, YWHAZ, YWHAH

## HBV recombinant C/G envelope protein (gene: preS1/preS2/S)
Genes: YWHAG, YWHAE, YWHAB, YWHAQ, SFN, YWHAZ, YWHAH

## HBV recombinant C/G X protein (gene: X)
Genes: YWHAG, YWHAE, YWHAB, YWHAQ, SFN, YWHAZ, YWHAH

## Heartland virus polymerase
Genes: YWHAG, YWHAE, YWHAB, YWHAQ, SFN, YWHAZ, YWHAH

## Hendra henipavirus nucleocapsid (gene: N)
Genes: YWHAG, YWHAE, YWHAB, YWHAQ, SFN, YWHAZ, YWHAH

## Hendra henipavirus nonstructural protein V (gene: P/V/C)
Genes: YWHAG, YWHAE, YWHAB, YWHAQ, SFN, YWHAZ, YWHAH

## Hendra henipavirus glycoprotein (gene: G)
Genes: EFNA2, EFNB3, EFNB2, EFNA4, EFNA3, EFNB1, YWHAQ, YWHAZ

## Hendra henipavirus matrix (gene: M)
Genes: YWHAG, YWHAE, YWHAB, YWHAQ, GRB2, YWHAZ, YWHAH

## Hepatitis B virus small envelope protein (gene: S)
Genes: YWHAG, YWHAE, YWHAB, YWHAQ, SFN, YWHAZ, YWHAH

## Hepatitis B virus large envelope protein (gene: S)
Genes: YWHAG, YWHAE, YWHAB, YWHAQ, SFN, YWHAZ, YWHAH

## Hepatitis B virus middle envelope protein (gene: S)
Genes: YWHAG, YWHAE, YWHAB, YWHAQ, SFN, YWHAZ, YWHAH

## Hepatitis C virus genotype 2 protein F
Genes: YWHAG, YWHAE, YWHAB, YWHAQ, SFN, YWHAZ, YWHAH

## Hepatitis C virus genotype 5 NS5B RNA-dependent RNA polymerase
Genes: NPM1, STAT1, SUMO2, STAT3, FN1, GRB2, ELAVL1, TP53

## Hepatitis C virus subtype 1b NS5B RNA-dependent RNA polymerase
Genes: NPM1, STAT1, STAT3, FN1, FYN, GRB2, ELAVL1, TP53

## Hepatitis E virus capsid protein
Genes: YWHAG, YWHAE, YWHAB, YWHAQ, SFN, YWHAZ, YWHAH

## Hepatovirus A 2C mature peptide
Genes: YWHAG, YWHAE, YWHAB, YWHAQ, SFN, YWHAZ, YWHAH

## Hepatovirus A 1B VP2 mature peptide
Genes: APP, NPM1, SRC, STAT1, STAT3, FN1, GRB2, VCAM1

## Horsepox virus HSPV131 (Poxvirus A11 Protein)
Genes: YWHAG, YWHAE, YWHAB, YWHAQ, SFN, YWHAZ, YWHAH

## Horsepox virus HSPV074a (Ribonucleotide reductase and Pyruvate formate lyase)
Genes: SRC, PFAS, STAT1, STAT3, ATM, BRCA1, GRB2

## Horsepox virus HSPV088 (poxvirus myristoylprotein; Provisional)
Genes: YWHAG, YWHAE, YWHAB, YWHAQ, SFN, YWHAZ, YWHAH

## Horsepox virus HSPV073 (DNA-binding phosphoprotein; Provisional)
Genes: YWHAG, YWHAE, YWHAB, YWHAQ, SFN, YWHAZ, YWHAH

## Horsepox virus HSPV157 (Orthopoxvirus A36R protein)
Genes: YWHAG, YWHAE, YWHAB, YWHAQ, SFN, YWHAZ, YWHAH

## Horsepox virus HSPV178b (Nucleoside/nucleotide kinase)
Genes: PAICS, SRC, VCP, HSPA5, STAT3, EP300, ATM, GRB2

